Sideroblastic anemia X-linked
Homo sapiens, Enrichr library Rare Diseases AutoRIF Gene Lists

Set type: genes associated with a disease
Resource: https://amp.pharm.mssm.edu/geneshot/

Genes (59):
- GATA1 (GATA binding protein 1)
- SLC6A13 (solute carrier family 6 member 13)
- SLC15A2 (solute carrier family 15 member 2)
- UROS (uroporphyrinogen III synthase)
- HP (haptoglobin)
- NDUFB11 (NADH:ubiquinone oxidoreductase subunit B11)
- KIT (KIT proto-oncogene, receptor tyrosine kinase)
- SLC40A1 (solute carrier family 40 member 1)
- ABCB6 (ATP binding cassette subfamily B member 6 (LAN blood group))
- SUCLA2 (succinate-CoA ligase ADP-forming subunit beta)
- ALAD (aminolevulinate dehydratase)
- PUS1 (pseudouridine synthase 1)
- ATP7A (ATPase copper transporting alpha)
- ALAS2 (5'-aminolevulinate synthase 2)
- DDX39A (DExD-box helicase 39A)
- LMO2 (LIM domain only 2)
- SLC25A38 (solute carrier family 25 member 38)
- C9 (complement C9)
- SF3B1 (splicing factor 3b subunit 1)
- CD34 (CD34 molecule)
- MAG (myelin associated glycoprotein)
- TRNT1 (tRNA nucleotidyl transferase 1)
- PGK1 (phosphoglycerate kinase 1)
- HMOX1 (heme oxygenase 1)
- HFE (homeostatic iron regulator)
- PGAM4 (phosphoglycerate mutase family member 4)
- LDB1 (LIM domain binding 1)
- CDA (cytidine deaminase)
- TET2 (tet methylcytosine dioxygenase 2)
- ACD (ACD shelterin complex subunit and telomerase recruitment factor)
- ATRX (ATRX chromatin remodeler)
- TFR2 (transferrin receptor 2)
- GLRX5 (glutaredoxin 5)
- BCS1L (BCS1 ubiquinol-cytochrome c reductase complex chaperone)
- POLI (DNA polymerase iota)
- MAL (mal, T cell differentiation protein (MAL blood group))
- PTER (phosphotriesterase related)
- SLC19A2 (solute carrier family 19 member 2)
- HSCB (HscB mitochondrial iron-sulfur cluster cochaperone)
- JAK2 (Janus kinase 2)
- PRKN (parkin RBR E3 ubiquitin protein ligase)
- TAL1 (TAL bHLH transcription factor 1, erythroid differentiation factor)
- STRADA (STE20 related adaptor alpha)
- YARS2 (tyrosyl-tRNA synthetase 2)
- REN (renin)
- ABCB7 (ATP binding cassette subfamily B member 7)
- MARS1 (methionyl-tRNA synthetase 1)
- BOLL (boule RNA binding protein)
- SOD2 (superoxide dismutase 2)
- HAMP (hepcidin antimicrobial peptide)
- SLC36A1 (solute carrier family 36 member 1)
- HSPA9 (heat shock protein family A (Hsp70) member 9)
- ALAS1 (5'-aminolevulinate synthase 1)
- TFRC (transferrin receptor)
- EPO (erythropoietin)
- RARS1 (arginyl-tRNA synthetase 1)
- VIT (vitrin)
- COIL (coilin)
- TFE3 (transcription factor binding to IGHM enhancer 3)
